# neural tube defect

Organism: Caenorhabditis elegans
Source: Alliance of Genome Resources disease annotations
Evidence codes: IEA electronic annotation

A physical disorder characterized by incomplete closure of the neural tube.

Associated genes (14):
- C29A12.6 (VWFA domain-containing protein): implicated via orthology, IEA based on COL6A5 (Hsa)
- cbs-1 (Cystathionine beta-synthase cbs-1): implicated via orthology, IEA based on CBS (Hsa)
- cbs-2 (Putative cystathionine beta-synthase cbs-2): implicated via orthology, IEA based on CBS (Hsa)
- K07E3.4 (formate--tetrahydrofolate ligase): implicated via orthology, IEA based on MTHFD1 (Hsa), MTHFD1L (Hsa); IEA based on MTHFD1 (Hsa), Mthfd1l (Mmu)
- metr-1 (putative methionine synthase): implicated via orthology, IEA based on MTR (Hsa)
- mks-5 (Protein fantom): implicated via orthology, IEA based on RPGRIP1L (Hsa)
- mthf-1 (putative methylenetetrahydrofolate reductase (NADPH)): implicated via orthology, IEA based on MTHFR (Hsa); IEA based on Mthfr (Mmu)
- mtrr-1 (Methionine synthase reductase): implicated via orthology, IEA based on MTRR (Hsa)
- pax-3 (Paired box protein 3 homolog): implicated via orthology, IEA based on Pax3 (Mmu)
- R193.2 (VWFA domain-containing protein): implicated via orthology, IEA based on COL6A5 (Hsa)
- tbx-39 (Putative T-box protein 39): implicated via orthology, IEA based on TBXT (Hsa)
- tbx-40 (Putative T-box protein 40): implicated via orthology, IEA based on TBXT (Hsa)
- tbx-8 (T-box transcription factor tbx-8): implicated via orthology, IEA based on TBXT (Hsa)
- vang-1 (Vang-like protein): implicated via orthology, IEA based on VANGL1 (Hsa), VANGL2 (Hsa), Vang (Dme), Vangl1 (Mmu), Vangl2

Further genes annotated to more specific terms (28):
ref-2, alr-1, tmem-107, rnt-1, mks-3, swsn-6, ptc-3, F53H8.3, ceh-53, F13B12.2, C35A11.4, ptc-1, K08F9.1, efn-4, tra-1, lin-12, exo-3, zfp-2, C09D4.1, R09B5.11, mks-6, mks-2, vab-15, unc-82, fdgt-1,
ztf-14, mks-1, spat-3

Identifier: DOID:0080074
Synonyms: Acrania; acranias; craniorachischises; Craniorachischisis; developmental neural tube defects; Diastematomyelia
Parent terms: is a physical disorder; is a Nervous System Malformations
Child terms with annotated genes: parietal foramina (3); myelomeningocele (6); anencephaly (5); spina bifida (23); Encephalocele (9)
